Gene set: Antibiotic-Associated Diarrhea
Species: Homo sapiens
Database: Harmonizome dataset DisGeNET Gene-Disease Associations
Link: https://www.disgenet.org/browser/0/1/0/C0578159
Set type: disease
Association: gene-disease associations curated from genetic association studies
Measurement: genetic association by data aggregation from genome-wide association and other genetic association studies

Genes (13):
- CCL2 (C-C motif chemokine ligand 2)
- CPB2 (carboxypeptidase B2)
- CPE (carboxypeptidase E)
- CRHR2 (corticotropin releasing hormone receptor 2)
- GLB1 (galactosidase beta 1)
- LCT (lactase)
- MBL2 (mannose binding lectin 2)
- MLKL (mixed lineage kinase domain like pseudokinase)
- MPRIP (myosin phosphatase Rho interacting protein)
- RALBP1 (ralA binding protein 1)
- RIPK1 (receptor interacting serine/threonine kinase 1)
- RIPK3 (receptor interacting serine/threonine kinase 3)
- UQCRFS1 (ubiquinol-cytochrome c reductase, Rieske iron-sulfur polypeptide 1)
